Alveolar Macrophages
Homo sapiens, Enrichr library PanglaoDB Augmented 2021

Set type: marker genes of a cell type
Resource: https://panglaodb.se/

Genes (123):
ADGRE2 AIF1 AOAH APOBR AQP9 C3AR1 C5AR1 CASP1 CCL3 CCL4 CCR1 CCR5 CCRL2 CD14 CD300A CD300C CD300LB CD300LF CD36 CD68 CD86 CLEC10A CLEC12A CLEC5A CLEC7A
CSF1R CSF2RB CSF3R CTSS CXCL2 CYBB CYTH4 EVI2B FCER1G FCGR2A FCGR2B FCGR2C FCGR3A FCN1 FGD2 FGL2 FGR FPR1 FPR2 G0S2 GAL GDA GNGT2 GPNMB GPR84
HCK HK3 IFI30 IGSF6 IL1B IL1RN ITGAM ITGAX ITGB2 KLHDC4 LAPTM5 LGALS9 LILRA1 LILRA3 LILRA6 LILRB1 LILRB2 LILRB3 LILRB4 LRRC25 LST1 LY86 LYZ MARCO MCEMP1
MNDA MPEG1 MPP1 MRC1 MS4A14 MS4A4A MS4A6A MS4A7 MYO1F NCF1 NCF1B NCF1C NCF2 NCF4 NFAM1 NLRP3 NR1D1 NR2F6 OLR1 PILRA PLEK PLET1 PTAFR RNASE6 S100A4
S100A8 S100A9 SIGLEC1 SIGLEC14 SIGLEC5 SIGLEC7 SIGLEC9 SIRPB2 SLAMF8 SLC11A1 SPI1 TFEC TLR1 TLR2 TLR8 TNFAIP2 TNFRSF1B TREM1 TRIM25 TYMP TYROBP VSIG4 WDFY4
